Phenotype: vegetative growth: normal rate (part 1 of 5)
Species: Candida albicans SC5314
Database: Candida Genome Database phenotype annotations
Description: Growth under standard culture conditions (liquid or solid media).

Genes whose perturbation gives this phenotype (1172):
- AAF1: repressible, homozygous diploid, large-scale survey, under repressive conditions PMID:34764269; null, homozygous diploid, systematic mutation set, liquid synthetic complete medium PMID:20543849
- ABP1: null, homozygous diploid, systematic mutation set, liquid synthetic complete medium PMID:20543849
- ACE2: null, homozygous diploid, systematic mutation set, liquid synthetic complete medium PMID:20543849
- ACF2: null, homozygous diploid, systematic mutation set, liquid synthetic complete medium PMID:20543849
- ADAEC: repressible, homozygous diploid, large-scale survey, under repressive conditions PMID:34764269
- ADH2: repressible, homozygous diploid, large-scale survey, under repressive conditions PMID:34764269
- ADP1: null, homozygous diploid, systematic mutation set, liquid synthetic complete medium PMID:20543849
- ADR1: repressible, homozygous diploid, large-scale survey, under repressive conditions PMID:34764269; null, homozygous diploid, systematic mutation set, liquid synthetic complete medium PMID:20543849
- AEP1: repressible, homozygous diploid, large-scale survey, under repressive conditions PMID:34764269
- AEP3: repressible, homozygous diploid, large-scale survey, under repressive conditions PMID:34764269
- AFT2: repressible, homozygous diploid, large-scale survey, under repressive conditions PMID:34764269
- AHA1: repressible, homozygous diploid, large-scale survey, under repressive conditions PMID:34764269
- AHR1 (Zn(II)2Cys6 transcription factor AHR1): null, homozygous diploid, systematic mutation set, liquid synthetic complete medium PMID:20543849
- AKL1: repressible, homozygous diploid, large-scale survey, under repressive conditions PMID:34764269
- ALS4: repressible, homozygous diploid, large-scale survey, under repressive conditions PMID:34764269
- ALS5: null, homozygous diploid, systematic mutation set, liquid synthetic complete medium PMID:20543849
- ALS6 (Als6p): repressible, homozygous diploid, large-scale survey, under repressive conditions PMID:34764269
- ALS7 (Als7p): repressible, homozygous diploid, large-scale survey, under repressive conditions PMID:34764269
- ALS9 (flocculin): repressible, homozygous diploid, large-scale survey, under repressive conditions PMID:34764269
- AOX1: null, homozygous diploid, systematic mutation set, liquid synthetic complete medium PMID:20543849
- APM1: null, homozygous diploid, systematic mutation set, liquid synthetic complete medium PMID:20543849
- APS1: repressible, homozygous diploid, large-scale survey, under repressive conditions PMID:34764269
- ARF3: repressible, homozygous diploid, large-scale survey, under repressive conditions PMID:34764269; null, homozygous diploid, systematic mutation set, liquid synthetic complete medium PMID:20543849
- ARG83: repressible, homozygous diploid, large-scale survey, under repressive conditions PMID:34764269
- ARL1: repressible, homozygous diploid, large-scale survey, under repressive conditions PMID:34764269; null, homozygous diploid, systematic mutation set, liquid synthetic complete medium PMID:20543849
- ARL3: null, homozygous diploid, systematic mutation set, liquid synthetic complete medium PMID:20543849; repressible, homozygous diploid, large-scale survey, under repressive conditions PMID:34764269
- ARO80: null, homozygous diploid, systematic mutation set, liquid synthetic complete medium PMID:20543849
- ARO9 (aromatic-amino-acid:2-oxoglutarate transaminase): repressible, homozygous diploid, large-scale survey, under repressive conditions PMID:34764269
- ARP2: repressible, homozygous diploid, large-scale survey, under repressive conditions PMID:34764269
- ARR3: null, homozygous diploid, systematic mutation set, liquid synthetic complete medium PMID:20543849
- ARV1: repressible, homozygous diploid, large-scale survey, under repressive conditions PMID:34764269
- ASG1: null, homozygous diploid, systematic mutation set, liquid synthetic complete medium PMID:20543849
- ASM3: null, homozygous diploid, systematic mutation set, liquid synthetic complete medium PMID:20543849
- ASR1: repressible, homozygous diploid, large-scale survey, under repressive conditions PMID:34764269
- ATG10: repressible, homozygous diploid, large-scale survey, under repressive conditions PMID:34764269
- ATG15: null, homozygous diploid, systematic mutation set, liquid synthetic complete medium PMID:20543849
- ATG18: repressible, homozygous diploid, large-scale survey, under repressive conditions PMID:34764269
- ATG4: repressible, homozygous diploid, large-scale survey, under repressive conditions PMID:34764269
- ATP1: repressible, homozygous diploid, large-scale survey, under repressive conditions PMID:34764269
- ATP20: repressible, homozygous diploid, large-scale survey, under repressive conditions PMID:34764269
- ATP7 (F1F0 ATP synthase subunit d): repressible, homozygous diploid, large-scale survey, under repressive conditions PMID:34764269
- ATS1: null, homozygous diploid, systematic mutation set, liquid synthetic complete medium PMID:20543849
- AUT7: repressible, homozygous diploid, large-scale survey, under repressive conditions PMID:34764269
- AXL1: null, homozygous diploid, systematic mutation set, liquid synthetic complete medium PMID:20543849; repressible, homozygous diploid, large-scale survey, under repressive conditions PMID:34764269
- BAT21: repressible, homozygous diploid, large-scale survey, under repressive conditions PMID:34764269
- BCK1 (mitogen-activated protein kinase kinase kinase): repressible, homozygous diploid, large-scale survey, under repressive conditions PMID:34764269
- BCR1: null, homozygous diploid, systematic mutation set, liquid synthetic complete medium PMID:20543849
- BCY1: repressible, homozygous diploid, large-scale survey, under repressive conditions PMID:34764269
- BIR1: repressible, homozygous diploid, large-scale survey, under repressive conditions PMID:34764269
- BNA4: repressible, homozygous diploid, large-scale survey, under repressive conditions PMID:34764269
- BRE1: repressible, homozygous diploid, large-scale survey, under repressive conditions PMID:34764269
- BRG1: null, homozygous diploid, systematic mutation set, liquid synthetic complete medium PMID:20543849
- BST1: repressible, homozygous diploid, large-scale survey, under repressive conditions PMID:34764269
- BUR2: repressible, homozygous diploid, large-scale survey, under repressive conditions PMID:34764269
- C1_04250C_A: repressible, homozygous diploid, large-scale survey, under repressive conditions PMID:34764269
- C1_12860C_A: null, homozygous diploid, systematic mutation set, liquid synthetic complete medium PMID:20543849
- C1_13530W_A: null, homozygous diploid, systematic mutation set, liquid synthetic complete medium PMID:20543849
- C1_14370W_A: repressible, homozygous diploid, large-scale survey, under repressive conditions PMID:34764269
- C1_14520W_A: repressible, homozygous diploid, large-scale survey, under repressive conditions PMID:34764269
- C2_04410W_A: null, homozygous diploid, systematic mutation set, liquid synthetic complete medium PMID:20543849
- C2_09210W_A: repressible, homozygous diploid, large-scale survey, under repressive conditions PMID:34764269
- C4_01330W_A: repressible, homozygous diploid, large-scale survey, under repressive conditions PMID:34764269
- C4_01350W_A: repressible, homozygous diploid, large-scale survey, under repressive conditions PMID:34764269
- C4_01720C_A: repressible, homozygous diploid, large-scale survey, under repressive conditions PMID:34764269
- C4_06750C_A: repressible, homozygous diploid, large-scale survey, under repressive conditions PMID:34764269
- C5_00410W_A: repressible, homozygous diploid, large-scale survey, under repressive conditions PMID:34764269
- C5_02400W_A: null, homozygous diploid, systematic mutation set, liquid synthetic complete medium PMID:20543849
- C5_03570W_A: repressible, homozygous diploid, large-scale survey, under repressive conditions PMID:34764269
- C5_04040C_A: repressible, homozygous diploid, large-scale survey, under repressive conditions PMID:34764269
- C7_04220W_A: repressible, homozygous diploid, large-scale survey, under repressive conditions PMID:34764269
- CAALFM_C100540CA: repressible, homozygous diploid, large-scale survey, under repressive conditions PMID:34764269
- CAALFM_C100700WA: null, homozygous diploid, systematic mutation set, liquid synthetic complete medium PMID:20543849
- CAALFM_C101010WA: null, homozygous diploid, systematic mutation set, liquid synthetic complete medium PMID:20543849
- CAALFM_C101080WA: repressible, homozygous diploid, large-scale survey, under repressive conditions PMID:34764269
- CAALFM_C101490WA: repressible, homozygous diploid, large-scale survey, under repressive conditions PMID:34764269; null, homozygous diploid, systematic mutation set, liquid synthetic complete medium PMID:20543849
- CAALFM_C101630WA: repressible, homozygous diploid, large-scale survey, under repressive conditions PMID:34764269
- CAALFM_C101680CA: repressible, homozygous diploid, large-scale survey, under repressive conditions PMID:34764269
- CAALFM_C101750WA: repressible, homozygous diploid, large-scale survey, under repressive conditions PMID:34764269
- CAALFM_C101940CA: repressible, homozygous diploid, large-scale survey, under repressive conditions PMID:34764269
- CAALFM_C102100WA: null, homozygous diploid, systematic mutation set, liquid synthetic complete medium PMID:20543849
- CAALFM_C102300WA: repressible, homozygous diploid, large-scale survey, under repressive conditions PMID:34764269
- CAALFM_C102380CA (Arf family GTPase): repressible, homozygous diploid, large-scale survey, under repressive conditions PMID:34764269
- CAALFM_C102440CA: repressible, homozygous diploid, large-scale survey, under repressive conditions PMID:34764269
- CAALFM_C102720WA: null, homozygous diploid, systematic mutation set, liquid synthetic complete medium PMID:20543849
- CAALFM_C102900CA: repressible, homozygous diploid, large-scale survey, under repressive conditions PMID:34764269
- CAALFM_C103330CA: repressible, homozygous diploid, large-scale survey, under repressive conditions PMID:34764269
- CAALFM_C103470CA: null, homozygous diploid, systematic mutation set, liquid synthetic complete medium PMID:20543849
- CAALFM_C103600WA: null, homozygous diploid, systematic mutation set, liquid synthetic complete medium PMID:20543849
- CAALFM_C103750WA: repressible, homozygous diploid, large-scale survey, under repressive conditions PMID:34764269
- CAALFM_C103790CA (peptidylprolyl isomerase): repressible, homozygous diploid, large-scale survey, under repressive conditions PMID:34764269
- CAALFM_C103870CA: null, homozygous diploid, systematic mutation set, liquid synthetic complete medium PMID:20543849
- CAALFM_C103920CA: null, homozygous diploid, systematic mutation set, liquid synthetic complete medium PMID:20543849
- CAALFM_C103950CA: repressible, homozygous diploid, large-scale survey, under repressive conditions PMID:34764269
- CAALFM_C103960CA: null, homozygous diploid, systematic mutation set, liquid synthetic complete medium PMID:20543849
- CAALFM_C103990WA: repressible, homozygous diploid, large-scale survey, under repressive conditions PMID:34764269; null, homozygous diploid, systematic mutation set, liquid synthetic complete medium PMID:20543849
- CAALFM_C104090CA: repressible, homozygous diploid, large-scale survey, under repressive conditions PMID:34764269
- CAALFM_C104150CA: null, homozygous diploid, systematic mutation set, liquid synthetic complete medium PMID:20543849
- CAALFM_C104200CA: repressible, homozygous diploid, large-scale survey, under repressive conditions PMID:34764269
- CAALFM_C104220CA: repressible, homozygous diploid, large-scale survey, under repressive conditions PMID:34764269
- CAALFM_C104460CA: null, homozygous diploid, systematic mutation set, liquid synthetic complete medium PMID:20543849
- CAALFM_C104510WA: repressible, homozygous diploid, large-scale survey, under repressive conditions PMID:34764269
- CAALFM_C104560WA: repressible, homozygous diploid, large-scale survey, under repressive conditions PMID:34764269
- CAALFM_C104640WA: null, homozygous diploid, systematic mutation set, liquid synthetic complete medium PMID:20543849
- CAALFM_C104780CA: null, homozygous diploid, systematic mutation set, liquid synthetic complete medium PMID:20543849
- CAALFM_C104800CA: null, homozygous diploid, systematic mutation set, liquid synthetic complete medium PMID:20543849
- CAALFM_C104860WA: null, homozygous diploid, systematic mutation set, liquid synthetic complete medium PMID:20543849
- CAALFM_C104930CA: null, homozygous diploid, systematic mutation set, liquid synthetic complete medium PMID:20543849
- CAALFM_C104960CA (SCF ubiquitin ligase complex subunit): repressible, homozygous diploid, large-scale survey, under repressive conditions PMID:34764269; null, homozygous diploid, systematic mutation set, liquid synthetic complete medium PMID:20543849
- CAALFM_C105160CA: null, homozygous diploid, systematic mutation set, liquid synthetic complete medium PMID:20543849
- CAALFM_C105320CA: null, homozygous diploid, systematic mutation set, liquid synthetic complete medium PMID:20543849
- CAALFM_C105330CA: repressible, homozygous diploid, large-scale survey, under repressive conditions PMID:34764269
- CAALFM_C105390CA: repressible, homozygous diploid, large-scale survey, under repressive conditions PMID:34764269
- CAALFM_C105440CA: null, homozygous diploid, systematic mutation set, liquid synthetic complete medium PMID:20543849
- CAALFM_C105670WA: null, homozygous diploid, systematic mutation set, liquid synthetic complete medium PMID:20543849
- CAALFM_C105750CA: repressible, homozygous diploid, large-scale survey, under repressive conditions PMID:34764269
- CAALFM_C105890WA: null, homozygous diploid, systematic mutation set, liquid synthetic complete medium PMID:20543849
- CAALFM_C105990CA: null, homozygous diploid, systematic mutation set, liquid synthetic complete medium PMID:20543849
- CAALFM_C106160WA: null, homozygous diploid, systematic mutation set, liquid synthetic complete medium PMID:20543849
- CAALFM_C106200WA: null, homozygous diploid, systematic mutation set, liquid synthetic complete medium PMID:20543849
- CAALFM_C106250WA (uncharacterized protein): null, homozygous diploid, systematic mutation set, liquid synthetic complete medium PMID:20543849
- CAALFM_C106360WA: repressible, homozygous diploid, large-scale survey, under repressive conditions PMID:34764269
- CAALFM_C106630WA: repressible, homozygous diploid, large-scale survey, under repressive conditions PMID:34764269
- CAALFM_C106660WA (uncharacterized protein): null, homozygous diploid, systematic mutation set, liquid synthetic complete medium PMID:20543849
- CAALFM_C106720CA: null, homozygous diploid, systematic mutation set, liquid synthetic complete medium PMID:20543849
- CAALFM_C106980CA: repressible, homozygous diploid, large-scale survey, under repressive conditions PMID:34764269
- CAALFM_C107220WA: null, homozygous diploid, systematic mutation set, liquid synthetic complete medium PMID:20543849
- CAALFM_C107390WA: repressible, homozygous diploid, large-scale survey, under repressive conditions PMID:34764269
- CAALFM_C107480CA: null, homozygous diploid, systematic mutation set, liquid synthetic complete medium PMID:20543849
- CAALFM_C107640CA: null, homozygous diploid, systematic mutation set, liquid synthetic complete medium PMID:20543849
- CAALFM_C107850CA: repressible, homozygous diploid, large-scale survey, under repressive conditions PMID:34764269
- CAALFM_C108630WA: repressible, homozygous diploid, large-scale survey, under repressive conditions PMID:34764269
- CAALFM_C108860CA: null, homozygous diploid, systematic mutation set, liquid synthetic complete medium PMID:20543849
- CAALFM_C109240CA: null, homozygous diploid, systematic mutation set, liquid synthetic complete medium PMID:20543849
- CAALFM_C109280WA: repressible, homozygous diploid, large-scale survey, under repressive conditions PMID:34764269
- CAALFM_C109330WA: repressible, homozygous diploid, large-scale survey, under repressive conditions PMID:34764269
- CAALFM_C109390WA: repressible, homozygous diploid, large-scale survey, under repressive conditions PMID:34764269
- CAALFM_C109430WA: null, homozygous diploid, systematic mutation set, liquid synthetic complete medium PMID:20543849
- CAALFM_C109780CA: null, homozygous diploid, systematic mutation set, liquid synthetic complete medium PMID:20543849
- CAALFM_C110140CA: repressible, homozygous diploid, large-scale survey, under repressive conditions PMID:34764269
- CAALFM_C110330CA: repressible, homozygous diploid, large-scale survey, under repressive conditions PMID:34764269
- CAALFM_C110340WA: null, homozygous diploid, systematic mutation set, liquid synthetic complete medium PMID:20543849
- CAALFM_C110540CA: null, homozygous diploid, systematic mutation set, liquid synthetic complete medium PMID:20543849
- CAALFM_C110560CA: null, homozygous diploid, systematic mutation set, liquid synthetic complete medium PMID:20543849; repressible, homozygous diploid, large-scale survey, under repressive conditions PMID:34764269
- CAALFM_C110570CA: repressible, homozygous diploid, large-scale survey, under repressive conditions PMID:34764269
- CAALFM_C110810WA: null, homozygous diploid, systematic mutation set, liquid synthetic complete medium PMID:20543849
- CAALFM_C110910CA: repressible, homozygous diploid, large-scale survey, under repressive conditions PMID:34764269
- CAALFM_C111020WA: null, homozygous diploid, systematic mutation set, liquid synthetic complete medium PMID:20543849
- CAALFM_C111140WA: null, homozygous diploid, systematic mutation set, liquid synthetic complete medium PMID:20543849
- CAALFM_C111430WA: null, homozygous diploid, systematic mutation set, liquid synthetic complete medium PMID:20543849
- CAALFM_C111510CA: repressible, homozygous diploid, large-scale survey, under repressive conditions PMID:34764269
- CAALFM_C111560CA (uncharacterized protein): repressible, homozygous diploid, large-scale survey, under repressive conditions PMID:34764269
- CAALFM_C111580WA: repressible, homozygous diploid, large-scale survey, under repressive conditions PMID:34764269; null, homozygous diploid, systematic mutation set, liquid synthetic complete medium PMID:20543849
- CAALFM_C111620WA: repressible, homozygous diploid, large-scale survey, under repressive conditions PMID:34764269
- CAALFM_C111690WA: repressible, homozygous diploid, large-scale survey, under repressive conditions PMID:34764269
- CAALFM_C111770CA: repressible, homozygous diploid, large-scale survey, under repressive conditions PMID:34764269
- CAALFM_C111910WA: repressible, homozygous diploid, large-scale survey, under repressive conditions PMID:34764269
- CAALFM_C112040WA: repressible, homozygous diploid, large-scale survey, under repressive conditions PMID:34764269
- CAALFM_C112070CA: null, homozygous diploid, systematic mutation set, liquid synthetic complete medium PMID:20543849
- CAALFM_C112170CA: null, homozygous diploid, systematic mutation set, liquid synthetic complete medium PMID:20543849
- CAALFM_C112530CA: null, homozygous diploid, systematic mutation set, liquid synthetic complete medium PMID:20543849
- CAALFM_C112690CA: repressible, homozygous diploid, large-scale survey, under repressive conditions PMID:34764269
- CAALFM_C112740WA: null, homozygous diploid, systematic mutation set, liquid synthetic complete medium PMID:20543849
- CAALFM_C113290WA: repressible, homozygous diploid, large-scale survey, under repressive conditions PMID:34764269
- CAALFM_C113600WA: repressible, homozygous diploid, large-scale survey, under repressive conditions PMID:34764269
- CAALFM_C113770CA: null, homozygous diploid, systematic mutation set, liquid synthetic complete medium PMID:20543849
- CAALFM_C113820CA: null, homozygous diploid, systematic mutation set, liquid synthetic complete medium PMID:20543849
- CAALFM_C114060WA: null, homozygous diploid, systematic mutation set, liquid synthetic complete medium PMID:20543849
- CAALFM_C114160WA: repressible, homozygous diploid, large-scale survey, under repressive conditions PMID:34764269
- CAALFM_C114170WA: null, homozygous diploid, systematic mutation set, liquid synthetic complete medium PMID:20543849
- CAALFM_C114180WA: repressible, homozygous diploid, large-scale survey, under repressive conditions PMID:34764269
- CAALFM_C114200WA: null, homozygous diploid, systematic mutation set, liquid synthetic complete medium PMID:20543849
- CAALFM_C200090WA: repressible, homozygous diploid, large-scale survey, under repressive conditions PMID:34764269
- CAALFM_C200220CA: repressible, homozygous diploid, large-scale survey, under repressive conditions PMID:34764269
- CAALFM_C200230WA: repressible, homozygous diploid, large-scale survey, under repressive conditions PMID:34764269
- CAALFM_C200320WA: repressible, homozygous diploid, large-scale survey, under repressive conditions PMID:34764269
- CAALFM_C200590WA (uncharacterized protein): repressible, homozygous diploid, large-scale survey, under repressive conditions PMID:34764269
- CAALFM_C200640WA: null, homozygous diploid, systematic mutation set, liquid synthetic complete medium PMID:20543849
- CAALFM_C200650WA (uncharacterized protein): null, homozygous diploid, systematic mutation set, liquid synthetic complete medium PMID:20543849
- CAALFM_C200700WA: repressible, homozygous diploid, large-scale survey, under repressive conditions PMID:34764269
- CAALFM_C200880WA: repressible, homozygous diploid, large-scale survey, under repressive conditions PMID:34764269
- CAALFM_C201260WA: repressible, homozygous diploid, large-scale survey, under repressive conditions PMID:34764269
- CAALFM_C201450CA (cyanamide hydratase): null, homozygous diploid, systematic mutation set, liquid synthetic complete medium PMID:20543849
- CAALFM_C201870CA: repressible, homozygous diploid, large-scale survey, under repressive conditions PMID:34764269
- CAALFM_C202000WA: repressible, homozygous diploid, large-scale survey, under repressive conditions PMID:34764269
- CAALFM_C202020WA (ubiquitin-specific protease): repressible, homozygous diploid, large-scale survey, under repressive conditions PMID:34764269
- CAALFM_C202090WA: repressible, homozygous diploid, large-scale survey, under repressive conditions PMID:34764269
- CAALFM_C202310WA (uncharacterized protein): repressible, homozygous diploid, large-scale survey, under repressive conditions PMID:34764269
- CAALFM_C202490CA: null, homozygous diploid, systematic mutation set, liquid synthetic complete medium PMID:20543849
- CAALFM_C202520WA (uncharacterized protein): null, homozygous diploid, systematic mutation set, liquid synthetic complete medium PMID:20543849
- CAALFM_C202530WA: null, homozygous diploid, systematic mutation set, liquid synthetic complete medium PMID:20543849; repressible, homozygous diploid, large-scale survey, under repressive conditions PMID:34764269
- CAALFM_C202920WA: null, homozygous diploid, systematic mutation set, liquid synthetic complete medium PMID:20543849
- CAALFM_C203140CA (putative carboxylic ester hydrolase): null, homozygous diploid, systematic mutation set, liquid synthetic complete medium PMID:20543849
- CAALFM_C203290WA: null, homozygous diploid, systematic mutation set, liquid synthetic complete medium PMID:20543849
- CAALFM_C203490CA (uncharacterized protein): null, homozygous diploid, systematic mutation set, liquid synthetic complete medium PMID:20543849
- CAALFM_C203530WA: repressible, homozygous diploid, large-scale survey, under repressive conditions PMID:34764269
- CAALFM_C203760CA: repressible, homozygous diploid, large-scale survey, under repressive conditions PMID:34764269; null, homozygous diploid, systematic mutation set, liquid synthetic complete medium PMID:20543849
- CAALFM_C203780CA: null, homozygous diploid, systematic mutation set, liquid synthetic complete medium PMID:20543849
- CAALFM_C203890WA: repressible, homozygous diploid, large-scale survey, under repressive conditions PMID:34764269
- CAALFM_C203950WA: repressible, homozygous diploid, large-scale survey, under repressive conditions PMID:34764269
- CAALFM_C204490WA: repressible, homozygous diploid, large-scale survey, under repressive conditions PMID:34764269
- CAALFM_C204750WA: null, homozygous diploid, systematic mutation set, liquid synthetic complete medium PMID:20543849
- CAALFM_C204770WA: repressible, homozygous diploid, large-scale survey, under repressive conditions PMID:34764269
- CAALFM_C204870CA: repressible, homozygous diploid, large-scale survey, under repressive conditions PMID:34764269
- CAALFM_C205530CA: repressible, homozygous diploid, large-scale survey, under repressive conditions PMID:34764269
- CAALFM_C205640WA: null, homozygous diploid, systematic mutation set, liquid synthetic complete medium PMID:20543849
- CAALFM_C205760CA: repressible, homozygous diploid, large-scale survey, under repressive conditions PMID:34764269
- CAALFM_C205840WA (2-(3-amino-3-carboxypropyl)histidine synthase): null, homozygous diploid, systematic mutation set, liquid synthetic complete medium PMID:20543849
- CAALFM_C206140CA: null, homozygous diploid, systematic mutation set, liquid synthetic complete medium PMID:20543849
- CAALFM_C206350CA: null, homozygous diploid, systematic mutation set, liquid synthetic complete medium PMID:20543849
- CAALFM_C206650CA: repressible, homozygous diploid, large-scale survey, under repressive conditions PMID:34764269
- CAALFM_C207200WA: repressible, homozygous diploid, large-scale survey, under repressive conditions PMID:34764269
- CAALFM_C207240CA: null, homozygous diploid, systematic mutation set, liquid synthetic complete medium PMID:20543849
- CAALFM_C207250CA: null, homozygous diploid, systematic mutation set, liquid synthetic complete medium PMID:20543849
- CAALFM_C207270WA: null, homozygous diploid, systematic mutation set, liquid synthetic complete medium PMID:20543849
- CAALFM_C207360WA: repressible, homozygous diploid, large-scale survey, under repressive conditions PMID:34764269
- CAALFM_C207530CA: repressible, homozygous diploid, large-scale survey, under repressive conditions PMID:34764269
- CAALFM_C207550WA: repressible, homozygous diploid, large-scale survey, under repressive conditions PMID:34764269
- CAALFM_C207810WA: null, homozygous diploid, systematic mutation set, liquid synthetic complete medium PMID:20543849
- CAALFM_C208620WA: null, homozygous diploid, systematic mutation set, liquid synthetic complete medium PMID:20543849
- CAALFM_C208650WA: repressible, homozygous diploid, large-scale survey, under repressive conditions PMID:34764269
- CAALFM_C208850CA: repressible, homozygous diploid, large-scale survey, under repressive conditions PMID:34764269
- CAALFM_C208920WA: null, homozygous diploid, systematic mutation set, liquid synthetic complete medium PMID:20543849
- CAALFM_C208990CA: repressible, homozygous diploid, large-scale survey, under repressive conditions PMID:34764269; null, homozygous diploid, systematic mutation set, liquid synthetic complete medium PMID:20543849
- CAALFM_C209040WA: repressible, homozygous diploid, large-scale survey, under repressive conditions PMID:34764269
- CAALFM_C209070CA (uncharacterized protein): null, homozygous diploid, systematic mutation set, liquid synthetic complete medium PMID:20543849
- CAALFM_C209570CA (uncharacterized protein): null, homozygous diploid, systematic mutation set, liquid synthetic complete medium PMID:20543849
- CAALFM_C209620WA: null, homozygous diploid, systematic mutation set, liquid synthetic complete medium PMID:20543849
- CAALFM_C209690CA: repressible, homozygous diploid, large-scale survey, under repressive conditions PMID:34764269
- CAALFM_C209870WA: null, homozygous diploid, systematic mutation set, liquid synthetic complete medium PMID:20543849
- CAALFM_C209930WA: repressible, homozygous diploid, large-scale survey, under repressive conditions PMID:34764269
- CAALFM_C209970CA: repressible, homozygous diploid, large-scale survey, under repressive conditions PMID:34764269
